Fulmarus glacialoides: curated Gene Ontology annotations
Source: UniProt-GOA
Evidence codes: ISS sequence or structural similarity

mitochondrial inner membrane (cellular component, GO:0005743)
- MT-CYB (Cytochrome b): located in, ISS
